# TNFRSF1A

Organism: Homo sapiens
Source: Harmonizome dataset Pathway Commons Protein-Protein Interactions
Set type: interacting protein
Association: protein-protein associations from low-throughput or high-throughput protein-protein interaction data
Measurement: association by data aggregation

tumor necrosis factor receptor superfamily, member 1A. The protein encoded by this gene is a member of the TNF-receptor superfamily. This protein is one of the major receptors for the tumor necrosis factor-alpha. This receptor can activate NF-kappaB, mediate apoptosis, and function as a regulator of inflammation. Antiapoptotic protein BCL2-associated athanogene 4 (BAG4/SODD) and adaptor proteins TRADD and TRAF2 have been shown to interact with this receptor, and thus play regulatory roles in the signal transduction mediated by the receptor. Germline mutations of the extracellular domains of this receptor were found to be associated with the autosomal dominant periodic fever syndrome. The impaired receptor clearance is thought to be a mechanism of the disease. [provided by RefSeq, Jul 2008] (NCBI Entrez Gene Database, 7132)

Genes (204):
ACTG1, ADAM17, AFG3L2, AGFG1, ARFGEF2, ARHGDIA, ATAD3A, ATF6, ATP1A1, ATP2A2, ATP5F1A, BABAM2, BAG2, BAG4, BCL10, BID, BIRC2, BIRC3, C1QBP, CAD, CALM1, CANX, CASP10, CASP2, CASP7,
CASP8, CAV1, CBL, CDIPT, CHUK, CLIP3, CLTC, CLTCL1, CNTRL, CRADD, CSNK1A1, CYBA, CYBB, CYLD, DAB2IP, DAPK1, DAXX, DDOST, DNAJA1, DNAJA3, DNAJB12, EED, ELAVL1, EPPK1, ERAP1,
ERLEC1, ERN1, EZR, FADD, FANCD2, FANCI, FAS, FASLG, FYN, GCN1, GRB2, GRN, GYS2, H2AC4, H2BC3, H3-4, H4C6, HADHA, HAX1, HDAC3, HRG, HSP90AA1, HSPA1L, HSPA5, HSPA6,
HSPA8, HSPA9, IKBKB, IKBKG, INPP5D, IPO8, JAK1, JAK2, KHDRBS1, KRR1, LRRC59, LTA, LTB, MADD, MAGEH1, MAP2K3, MAP2K7, MAP3K14, MAP3K5, MAP3K7, MAP4K2, MAP4K3, MAP4K4, MAP4K5, MAPK1,
MAPK8, MOAP1, MON2, MSN, MUC1, MYH10, MYH9, MYL12A, MYL6, MYO6, MYOC, NAP1L1, NFKB1, NFKBIA, NOX1, NRK, NSMAF, OPTN, PFKL, PIK3CA, PIK3R1, PIP4K2B, PPARG, PPP1CA, PRDX3,
PRKAR2B, PRKCB, PRKCD, PRKDC, PSMD2, PTK2, PTPN11, PTPN6, RAC1, RACK1, RALBP1, RARS1, RASSF1, RBCK1, RCN2, RELA, RFFL, RFK, RHOA, RIPK1, RIPK2, RIPK3, RNF31, RNF8, RPL23,
RPS16, RPS27, RPS3, RUVBL1, SEC61A1, SEL1L, SGTA, SH3KBP1, SHARPIN, SLC1A5, SLC25A3, SLC25A5, SLC25A6, SMPD1, SMPD3, SOS1, SRC, SSR4, STAMBP, STAT1, SUMO1, SYK, TIMM50, TNF, TNFAIP3,
TNFRSF10B, TNFRSF1B, TNFRSF25, TNFSF13, TNIK, TRADD, TRAF1, TRAF2, TRAF3, TRAP1, TRPC1, TRPC4, TRPC4AP, TRPC5, TUBA3C, TUBB, TUBB2B, TUBB4A, TUBB6, TXN, UBA52, UBB, UBC, UBE2I, UBQLN1,
UCHL1, USP2, USP4, XPOT

Link: http://www.ncbi.nlm.nih.gov/gene/7132
